# GcsR iModulon

Organism: Pseudomonas aeruginosa PAO1
Source: iModulonDB, dataset precise411
Method: independent component analysis of an RNA expression compendium
Expression variance explained: 0.20%

Member genes:
- gcvT2 (PA2442): glycine cleavage system protein T2 [Amino acid transport and metabolism]
- sdaA (PA2443): L-serine dehydratase [Amino acid transport and metabolism]
- glyA2 (PA2444): serine hydroxymethyltransferase [Amino acid transport and metabolism]
- gcvP2 (PA2445): glycine dehydrogenase [Amino acid transport and metabolism]
- gcvH2 (PA2446): glycine cleavage system protein H [Amino acid transport and metabolism]

Regulator: GcsR
Function: Glycine cleavage
Category: Amino Acid and Nucleotide Biosynthesis
Overlap with the known regulon: precision 100%, recall 100%
